# N-acetyltransferase activity (GO:0008080)

Organism: Danio rerio
Source: FishEnrichr library GO Molecular Function 2018
Set type: genes annotated to a Gene Ontology molecular function

Genes (15):
- aanat1 (aralkylamine N-acetyltransferase 1)
- aanat2 (aralkylamine N-acetyltransferase 2)
- atat1 (alpha tubulin acetyltransferase 1)
- gnpnat1 (glucosamine-phosphate N-acetyltransferase 1)
- naa50 (N-alpha-acetyltransferase 50, NatE catalytic subunit)
- nags (N-acetylglutamate synthase)
- nat10 (N-acetyltransferase 10)
- sat1a.1 (spermidine/spermine N1-acetyltransferase 1a, duplicate 1)
- sat1b (spermidine/spermine N1-acetyltransferase 1b)
- sat2a.2 (spermidine/spermine N1-acetyltransferase family member 2a, tandem duplicate 2)
- sat2b (spermidine/spermine N1-acetyltransferase family member 2b)
- si:dkey-19b23
- si:dkey-78a14
- si:rp71-1f1
- zgc:101040 (zgc:101040)
